GO term: ossification
Species: Danio rerio
Database: Gene Ontology annotations
Description: The formation of bone or of a bony substance, or the conversion of fibrous tissue or of cartilage into bone or a bony substance.
Identifier: GO:0001503
Synonyms: bone biosynthesis; bone formation; osteogenesis
Parent terms: is a multicellular organismal process
Child terms with annotated genes: osteoblast differentiation (9); bone mineralization (30); direct ossification (3); replacement ossification (4); ligamentous ossification (1); ossification involved in bone maturation (4); ossification involved in bone remodeling (1)
Aspect: biological process
Evidence codes: IBA biological aspect of ancestor; IEA electronic annotation; IGI genetic interaction; IMP mutant phenotype

Genes annotated directly (14):
- ext1c (exostoses (multiple) 1c): involved in, IEA
- ext1b (exostosin glycosyltransferase 1b): involved in, IEA
- shox (shox homeobox): acts upstream of or within, IMP PMID:25483930
- ext2 (exostosin glycosyltransferase 2): acts upstream of or within, IMP PMID:21294126; IMP PMID:22253766
- nucleolin (nucleolin multifunctional protein): acts upstream of or within, IMP PMID:35762670
- rps6ka3b (ribosomal protein S6 kinase A3b): acts upstream of or within, IGI with ZFIN:ZDB-MRPHLNO-181127-1 PMID:30032135
- mapk7 (mitogen-activated protein kinase 7): acts upstream of or within, IGI with rps6ka3b, ZFIN:ZDB-MRPHLNO-181127-1 PMID:30032135; IMP PMID:30032135
- wnt5b (wingless-type MMTV integration site family, member 5b): acts upstream of or within, IMP PMID:27908786
- acvr1l (activin A receptor, type 1 like): acts upstream of or within, IMP PMID:28394244
- wls (Wnt ligand secretion mediator): acts upstream of or within, IMP PMID:27908786
- tapt1b (transmembrane anterior posterior transformation 1b): acts upstream of or within, IMP PMID:26365339
- ext1a (exostosin glycosyltransferase 1a): involved in, IEA
- vdra (vitamin D receptor a): acts upstream of or within, IMP PMID:23029160
- uxs1 (UDP-glucuronate decarboxylase 1): acts upstream of or within, IMP PMID:21294126

Genes annotated directly: involved in, IBA (4):
- clec3a (C-type lectin domain family 3, member A)
- clec3ba (C-type lectin domain family 3, member Ba)
- clec3bb (C-type lectin domain family 3, member Bb)
- tnfrsf11a (tumor necrosis factor receptor superfamily, member 11a, NFKB activator)

Further genes annotated to more specific terms (39):
- alpl (alkaline phosphatase, biomineralization associated)
- atf4a (activating transcription factor 4a)
- atp2b1a (ATPase plasma membrane Ca2+ transporting 1a)
- atp6v1c1a (ATPase H+ transporting V1 subunit C1a)
- atp6v1c1b (ATPase H+ transporting V1 subunit C1b)
- atp6v1h (ATPase H+ transporting V1 subunit H)
- bglapl (bone gamma-carboxyglutamate (gla) protein, like)
- cfdp1 (chromatin remodeling protein CFDP1)
- chd7 (chromodomain helicase DNA binding protein 7)
- clec11a (C-type lectin domain containing 11A)
- col27a1a (collagen, type XXVII, alpha 1a)
- col27a1b (collagen, type XXVII, alpha 1b)
- entpd5a (ectonucleoside triphosphate diphosphohydrolase 5a)
- fap (fibroblast activation protein, alpha)
- fbxl15 (F-box and leucine rich repeat protein 15)
- hdac4 (histone deacetylase 4)
- il11ra (interleukin 11 receptor subunit alpha)
- lgr4 (leucine rich repeat containing G protein-coupled receptor 4)
- lrp5 (low density lipoprotein receptor-related protein 5)
- ltbp1 (latent transforming growth factor beta binding protein 1)
- mef2ca (myocyte enhancer factor 2ca)
- megf6a (multiple EGF-like-domains 6a)
- megf6b (multiple EGF-like-domains 6b)
- mst1rb (macrophage stimulating 1 receptor b)
- ostn (osteocrin)
- phospho1 (phosphoethanolamine/phosphocholine phosphatase 1)
- pls3 (plastin 3 (T isoform))
- ppp2r3b (protein phosphatase 2, regulatory subunit B'', beta)
- prkar1aa (protein kinase, cAMP-dependent, regulatory, type I, alpha (tissue specific extinguisher 1) a)
- ptch1 (patched 1)
- ptch2 (patched 2)
- pth4 (parathyroid hormone 4)
- runx1 (RUNX family transcription factor 1)
- runx2b (RUNX family transcription factor 2b)
- slc10a7 (solute carrier family 10 member 7)
- slc40a1 (solute carrier family 40 member 1)
- sp7 (Sp7 transcription factor)
- tgfbr3 (transforming growth factor, beta receptor III)
- wnt16 (wingless-type MMTV integration site family, member 16)
